sodium channel activity (GO:0005272)
Homo sapiens, miEAA, GO Annotations indirect mature

microRNAs (46):
- hsa-miR-1-3p
- hsa-miR-122-5p
- hsa-miR-1227-3p
- hsa-miR-124-3p
- hsa-miR-1277-5p
- hsa-miR-1343-3p
- hsa-miR-186-3p
- hsa-miR-190a-3p
- hsa-miR-204-3p
- hsa-miR-3152-5p
- hsa-miR-329-3p
- hsa-miR-335-5p
- hsa-miR-33a-5p
- hsa-miR-340-5p
- hsa-miR-342-3p
- hsa-miR-362-3p
- hsa-miR-377-3p
- hsa-miR-3924
- hsa-miR-3941
- hsa-miR-4286
- hsa-miR-433-3p
- hsa-miR-4646-5p
- hsa-miR-4659a-3p
- hsa-miR-4659b-3p
- hsa-miR-4666a-5p
- hsa-miR-4759
- hsa-miR-4778-3p
- hsa-miR-4789-3p
- hsa-miR-4789-5p
- hsa-miR-5011-5p
- hsa-miR-5580-3p
- hsa-miR-5702
- hsa-miR-603
- hsa-miR-6074
- hsa-miR-6716-5p
- hsa-miR-6742-3p
- hsa-miR-6783-3p
- hsa-miR-6836-3p
- hsa-miR-6852-5p
- hsa-miR-6885-3p
- hsa-miR-6887-3p
- hsa-miR-7106-3p
- hsa-miR-7154-5p
- hsa-miR-8485
- hsa-miR-937-5p
- hsa-miR-939-3p
